Disease: X-linked spermatogenic failure 4
Species: Xenopus laevis
Database: Alliance of Genome Resources disease annotations
Description: A spermatogenic failure characterized by azoospermia or oligoasthenoteratozoospermia that has material basis in hemizygous mutation in the GCNA gene on chromosome Xq13.1.
Identifier: DOID:0070595
Synonyms: SPGFX4
Parent terms: is a X-linked monogenic disease; is a spermatogenic failure
Evidence codes: IEA electronic annotation

Associated genes (1):
- gcna.L (germ cell nuclear acidic peptidase L homeolog): implicated via orthology, IEA based on GCNA (Hsa)
